Organism: Homo sapiens
Source: Enrichr library Enrichr Submissions TF-Gene Coocurrence
Set type: genes that most often occur with a transcription factor in gene lists submitted by users
Resource: http://amp.pharm.mssm.edu/Enrichr

Genes (299):
SMG1, LCOR, PKN1, ANKRD11, KAT6A, NAV2, MBNL1, LPP, AHNAK, EPRS1, MYC, TRIP12, HOOK1, ZMYM2, ZBTB20, ATRX, MYO9B, MDM4, GTF2I, PIK3R1, KMT5B, TOP1, NF1, ASH1L, BHLHE40,
GRIN2B, PBRM1, DST, BRD4, CHD4, MYCBP2, RPRD2, BCL9, PUM1, NFAT5, GPI, LRIG1, TAF4, GABRB3, CHD7, ATP1A1, MDM2, DYRK1A, FLNB, TCF3, SON, TRAF3, KMT2A, RNF38, SRCAP,
AGO2, GATAD2B, MAPK1, ZMYND8, WDFY3, CTDSP2, PHIP, MGA, FUS, PCM1, PUM2, PRRC2C, AKAP13, ILF2, PDS5B, HUWE1, CBX5, KDM2A, ERBIN, CREBBP, DOT1L, POLR1B, NIPBL, DDX17, BRWD1,
SETD5, BRD2, SMARCC1, RANBP17, QSER1, WNK1, EP400, TRIM33, BAZ2A, ECE1, POLR2A, SRPK2, YLPM1, ARID1A, KDM4B, CTNND1, NCOA6, NOTCH1, GSE1, PTEN, NCOR2, TBL1XR1, POLR1G, PCBP2, GIGYF1,
ATP1B1, GNAS, SF1, PDE4DIP, PHF21A, NFIA, NKTR, AHCTF1, FNBP4, SMARCA2, ATXN2, UBR5, KDM5B, ADAR, SPEN, SRSF1, ENAH, CSNK1E, SP1, ANK2, BAZ1B, SMARCC2, SRRM2, PNISR, PRKDC,
CHD8, CTNNB1, PLEC, MYT1L, NASP, ARID4B, ATXN2L, SUCLG2, PRDM2, HNRNPD, ATP2A2, TNRC6B, TIA1, DHX9, CTCF, ZMYM4, BIRC6, XPO1, AXL, WSB1, HNRNPA1, AURKB, STAG2, HHAT, WAC,
PPM1D, RBBP6, PIGU, USP34, COLEC11, PRP4K, FUBP1, ARID2, NUMA1, HSP90AA1, MBD5, ARID1B, DDX3X, KMT2B, LMNA, EP300, HDAC1, ZFHX3, CCNL1, AGO1, LARP1, LUC7L3, FBXO11, AKAP9, SETD2,
DVL3, THRAP3, RBM25, MED13L, CSDE1, DICER1, RREB1, SMARCA4, PBX1, ANKRD17, ARHGAP5, KMT2C, RFX7, EGR1, CHD9, MAP4K4, HNRNPU, TCF7L2, RBM5, DSCAM, NSD1, HELZ, DDR2, DIDO1, KDM3A,
APH1A, INSR, BCLAF1, TCF4, MACF1, NFIB, IGF1R, SIN3A, DYNC1H1, CUX1, RANBP2, MED13, KHSRP, CDC42BPB, SMAD4, CUL3, UBR4, IRF2BP2, NUCKS1, MYH9, SCN2A, TRRAP, HNRNPA2B1, SRSF6, TSC1,
SPAST, STXBP1, DDX5, KAT2B, FRYL, ZC3H11A, ACIN1, ZNF638, KDM6B, PNN, CHD3, FOXP1, SRSF11, SFPQ, SRRM1, ILF3, ATF7IP, JUN, HNRNPH1, ABR, SF3B1, NUCLEOLIN, UBAP2L, CHD6, PRPF39,
ANK3, AHDC1, KAT6B, MYH10, NUAK1, MAP1B, GSK3B, QRICH1, INTS6, PXDN, RERE, HOOK2, SPAG9, ZNF292, YWHAZ, NCKAP1, RTN4, ADNP, SPTBN1, PDPK1, CNOT1, NCOR1, RAI1, KMT2E, PRRC2B,
RBM39, DIP2A, AFF4, LRP1, DPYSL2, NINL, TRIM28, PHF2, TARDBP, GPATCH8, ZC3H4, OGT, CHD1, BPTF, DNMT3A, JMJD1C, CHD2, TRIO, BCL11A, MATR3, KLC1, NCOA3, TPR, SLC6A1

Gene list: POGZ
